Organism: Homo sapiens
Source: Orphanet rare diseases and associated genes

Associated genes (1):
- SIRT6 (sirtuin 6): disease-causing germline mutation(s) (loss of function), PMID:29555651

Disease: Lethal brain and heart developmental defects
A rare genetic lethal multiple congenital anomalies/dysmorphic syndrome characterized by early intrauterine growth retardation, generalized edema, craniofacial dysmorphism (such as microcephaly, brachycephaly, frontal bossing, hypertelorism, short palpebral fissures, or absent nasal bone), cerebellar hypoplasia, sex reversal in male fetuses, congenital heart defects (including septal and valve defects and cardiomegaly), and late fetal loss.
Identifier: ORPHA:580933
Parent terms: is a Rare syndrome with cardiac malformations; is a Syndrome with a cerebellar malformation as a major feature; is a Lethal multiple congenital anomalies/dysmorphic syndrome; is a Genetic lethal multiple congenital anomalies/dysmorphic syndrome
